Transcription factor: HINFP (histone H4 transcription factor)
Species: Homo sapiens
Database: UniBind robust binding sites
Method: ChIP-seq peaks with a well-placed motif match, within 1000 bases of a transcription start site; from most of the collection's experiments

Genes with a site, most supported first (74):
- CLSTN1 (calsyntenin 1)
- STPG1 (sperm tail PG-rich repeat containing 1)
- DHCR24 (24-dehydrocholesterol reductase)
- ENSG00000233203
- AC096536.2
- EVI5 (ecotropic viral integration site 5)
- JMJD1C (jumonji domain containing 1C)
- JMJD1C-AS1 (JMJD1C antisense RNA 1)
- AL512662.2
- AP000640.1
- RAB38 (RAB38, member RAS oncogene family)
- H4C16 (H4 histone 16)
- SP1 (Sp1 transcription factor)
- XPOT (exportin for tRNA)
- FAM222A (family with sequence similarity 222 member A)
- CHAC1 (ChaC glutathione specific gamma-glutamylcyclotransferase 1)
- EXD1 (exonuclease 3'-5' domain containing 1)
- CHP1 (calcineurin like EF-hand protein 1)
- USP3 (ubiquitin specific peptidase 3)
- MMP15 (matrix metallopeptidase 15)
- GFOD2 (Gfo/Idh/MocA-like oxidoreductase domain containing 2)
- FBXO31 (F-box protein 31)
- MAP1LC3B (microtubule associated protein 1 light chain 3 beta)
- DLGAP1 (DLG associated protein 1)
- E2F6 (E2F transcription factor 6)
- RMDN2 (regulator of microtubule dynamics 2)
- TPRKB (TP53RK binding protein)
- AC023347.1
- ENSG00000290113
- AAMP (angio associated migratory cell protein)
- PNKD (PNKD metallo-beta-lactamase domain containing)
- LINC00896 (long independently transcribed non-coding RNA 896)
- MED15 (mediator complex subunit 15)
- MPST (mercaptopyruvate sulfurtransferase)
- TST (thiosulfate sulfurtransferase)
- H1-0 (H1.0 linker histone)
- KCNJ4 (potassium inwardly rectifying channel subfamily J member 4)
- POLDIP3 (DNA polymerase delta interacting protein 3)
- Z93241.1
- RNU12 (RNA, U12 small nuclear)
- TBC1D5 (TBC1 domain family member 5)
- LOC105376975 (uncharacterized LOC105376975)
- NT5DC2 (5'-nucleotidase domain containing 2)
- H1-10 (H1.10 linker histone)
- ENSG00000206417
- WDFY3 (WD repeat and FYVE domain containing 3)
- WDFY3-AS2 (WDFY3 antisense RNA 2)
- TENT4A (terminal nucleotidyltransferase 4A)
- ANXA6 (annexin A6)
- AC008641.1
- H4C3 (H4 clustered histone 3)
- H2BC4 (H2B clustered histone 4)
- ENSG00000291336
- H4C4 (H4 clustered histone 4)
- H4C5 (H4 clustered histone 5)
- H4C8 (H4 clustered histone 8)
- ENSG00000289447
- H4C9 (H4 clustered histone 9)
- ENSG00000290032
- GCLC (glutamate-cysteine ligase catalytic subunit)
- KATNA1 (katanin catalytic subunit A1)
- PCMT1 (protein-L-isoaspartate (D-aspartate) O-methyltransferase)
- HIP1 (huntingtin interacting protein 1)
- ZYX (zyxin)
- FAM131B-AS2 (FAM131B antisense RNA 2)
- MMP16 (matrix metallopeptidase 16)
- ENSG00000253553
- NBN (nibrin)
- ZNF7 (zinc finger protein 7)
- PTPDC1 (protein tyrosine phosphatase domain containing 1)
- NR6A1 (nuclear receptor subfamily 6 group A member 1)
- ENSG00000236643
- PIP5KL1 (phosphatidylinositol-4-phosphate 5-kinase like 1)
- PDK3 (pyruvate dehydrogenase kinase 3)
